Organism: Homo sapiens
Source: ChEA3, GTEx co-expression library
Content: the 300 genes whose expression follows the factor's most closely across GTEx samples

Co-expressed genes (300):
CATSPER2, C16orf86, PCP2, TLCD3B, TDRD6, POMT1, ZNF821, GRID2, SLX4, TDRKH, OPRM1, GRK4, WDR97, MIR9-3HG, MAPKBP1, ABCA17P, HEATR4, TRIM17, CCDC180, SCNN1D, KASH5, BSN-DT, MROH8, DRC5, SCAND3,
UBTD2, SPATA7, SLC1A6, PIAS4, PPM1J, MCMDC2, QRICH2, PIAS2, ZFHX2, USP44, DHX30, ADNP-AS1, PRC1-AS1, CCDC154, SYCE1, CABLES2, CCDC183, PLD6, PGP, CRAMP1, FAM135B, SUGP2, CYP51A1-AS1, LSM14B, STPG1,
USP42, TEKTIP1, LINC00533, LINC02395, INTS1, ATXN2L, PTDSS2, LINC02396, STKLD1, MARCHF11, NOS2P3, POLR1HASP, DBIL5P, FAM153CP, CCDC136, HDGFL2, PDRG1, POLB, SPATA21, CATSPERG, SNAPC4, PRRC2A, CEP85L, SSX2IP, DDX25,
AMH, MEIOC, RFPL3S, CCDC188, ZNF709, SYNGR4, GARIN5A, FIMP1, ATP1A4, ZFAND4, SRRM5, SPPL2C, TEKT3, CCDC171, WBP2NL, BRD8, FAM220A, SLC22A14, PPP6R2, GGA1, ZNF546, LEMD1, CIC, CFAP298, MEX3B,
ARHGEF33, LINC00642, CLEC16A, AURKC, ZBTB20, STAG3, MOV10L1, DNAJB7, FUZ, KLHDC9, SRGAP3-AS3, PROCA1, DRICH1, ODF2, FBXO24, TMEM191C, CEP76, ABHD1, GKAP1, PCDHA9, SEPTIN12, OAZ3, SUPT5H, SMG7, TTLL13,
FNDC11, FAM221B, ZNF653, FER1L5, CCDC63, IRGC, SPMIP5, PCSK4, GPR137, ACTL7B, CEP164, TMEM239, EBLN1, DUSP15, SMKR1, ROCK1P1, UBL4B, C16orf96, CFAP97D1, PRR19, TLE4, H1-7, CSMD2-AS1, ALMS1, C2orf42,
FGF14-AS1, DNAJB8, IQCC, GARIN5B, IQCF3, SPACA3, NUTM1, EFCAB5, TSGA10IP, CCDC7, ACTRT2, CCDC185, RNF133, TMEM270, IQCF1, HIRIP3, LRRC37B, GARIN1B, BPIFA3, MARCHF10, LINGO1-AS1, SPEM1, PRSS55, BRME1, FAM186B,
MISFA, NEURL1-AS1, C20orf141, LYZL4, FBXW10, FANCD2OS, C16orf90, YBX2, AGBL3, TBATA, CCDC87, RETREG2, SPATA33, IZUMO2, TCAM1P, SKOR2, RNF151, C16orf82, PCYT2, PHF7, FGF14-IT1, GAPDHS, TMEM210, TXNDC2, SPATA19,
WDR62, ZNRF4, LINC02125, IQCF2, FAM186A, PRSS37, TEX38, CIMIP4, CPA5, SPATA31D1, CIMIP2A, EFCAB6, RNF148, LEF1-AS1, PDZD9, CDIPTOSP, SPATA46, LRWD1, ACTL7A, TEX46, OR2H1, COX8C, C16orf95, INCA1, LRRC74A,
IFT122, SPACA1, ZNF541, SLFNL1, TBC1D21, ACTL9, YPEL1, SPMAP2, ERICH2, CRACD, DDI1, TBC1D28, CCDC27, LINC02901, CFAP53, ELP5, IZUMO4, SYCE3, SPATA42, LINC01471, PFN4, ASIC3, IQCN, PARD6A, ACRBP,
ADAM29, IGDCC3, CATSPER4, FTMT, CFAP184, TULP2, HMGB4, CCDC157, KDM4D, FAM217A, LINC00927, NDUFV2-AS1, TSKS, CCDC196, DSCR9, RPL10L, ALKBH7, TTLL10, DCAF1, TTC21A, PRKAR2A-AS1, TNP1, TTC23L, C10orf62, SPACA4,
PRSS54, KCTD2, BOLL, LYZL2, CHCT1, RADIL, EXD1, KLHL10, SRRM2-AS1, CCDC89, BANF2, NPIPB6, STPG3, FSCN3, SPATA12, LINC01095, SPATA3, CCER1, SOX30, CALR3, GOLGA2P9, BOD1L2, CATSPERE, ZNF473, CCDC70

Transcription factor: ZNF385C (zinc finger protein 385C)
